STAT6
Homo sapiens, miEAA, NPInter mature

microRNAs (40):
hsa-miR-491-3p hsa-miR-299-3p hsa-miR-1228-3p hsa-miR-4644 hsa-miR-525-3p hsa-miR-877-3p hsa-miR-3681-3p hsa-miR-149-3p hsa-miR-18b-3p hsa-miR-1275 hsa-miR-649 hsa-miR-4297 hsa-miR-23b-3p hsa-miR-1236-3p hsa-miR-665 hsa-miR-567 hsa-miR-23c hsa-miR-25-3p hsa-miR-432-3p hsa-miR-1207-3p hsa-miR-23a-3p hsa-miR-766-3p hsa-miR-185-3p hsa-miR-370-3p hsa-miR-1909-3p
hsa-miR-22-3p hsa-miR-3176 hsa-miR-198 hsa-miR-1291 hsa-miR-626 hsa-miR-520a-3p hsa-miR-378a-3p hsa-miR-297 hsa-miR-216a-3p hsa-miR-4306 hsa-miR-629-3p hsa-miR-130a-3p hsa-miR-4253 hsa-miR-92a-2-5p hsa-miR-622
